# rRNA (guanine) methyltransferase activity

Organism: Caenorhabditis elegans
Source: Gene Ontology annotations
Aspect: molecular function
Evidence codes: IBA biological aspect of ancestor; IEA electronic annotation

Catalysis of the reaction: S-adenosyl-L-methionine + rRNA = S-adenosyl-L-homocysteine + rRNA containing methylguanine.

Genes annotated directly (3):
- C27F2.4 (Methyltransferase BUD23): enables, IEA; IBA
- H06I04.3 (Putative rRNA methyltransferase;rRNA methyltransferase): enables, IBA
- Y45F3A.9 (rRNA methyltransferase 1, mitochondrial): enables, IBA

Identifier: GO:0016435
Parent terms: is a rRNA methyltransferase activity
